Organism: Homo sapiens
Source: Harmonizome dataset GO Molecular Function Annotations 2025
Set type: molecular function
Association: gene-molecular function associations from curated gene annotations
Measurement: association by literature curation

Genes (18):
ACTN4, ARID5A, ASXL1, CNOT1, HMGA1, MBD4, MED25, NCOA6, NR4A2, NRIP1, NSD1, PPARG, PRAME, PRMT2, RARG, SNW1, TACC1, VDR

Gene list: nuclear retinoic acid receptor binding
Link: http://amigo.geneontology.org/amigo/term/GO:0042974
